# fibrochondrogenesis 1

Organism: Homo sapiens
Source: GenCC gene-disease validity submissions

Genes (1):
- COL11A1 (collagen type XI alpha 1 chain): strong (autosomal recessive, Labcorp Genetics (formerly Invitae)) PMID:244902 PMID:4100752; definitive (autosomal recessive, G2P) PMID:21035103

Identifier: MONDO:0009226
